Organism: Homo sapiens
Source: Harmonizome
curated annotations of genes with biological processes

regulation of tongue muscle cell differentiation: TBX1
  Any process that modulates the frequency, rate or extent of tongue muscle cell differentiation. (Gene Ontology, GO_2001035)
poly-N-acetyllactosamine biosynthetic process: B3GNT1, B3GNT2, B3GNT3, B3GNT4, QTGAL
  The chemical reactions and pathways resulting in the formation of poly-N-acetyllactosamine, a carbohydrate composed of N-acetyllactosamine repeats (Gal-beta-1,4-GlcNAc-beta-1,3)n. (Gene Ontology, GO_0030311)
isoleucine transport: SLC3A2, SLC43A1, SLC43A2, SLC7A5
5-phosphoribose 1-diphosphate metabolic process: PRPS1, PRPS1L1, PRPS2, PRPSAP1, PRPSAP2
  The chemical reactions and pathways involving 5-phosphoribose 1-diphosphate, also known as 5-phosphoribosyl-1-pyrophosphate. (Gene Ontology, GO_0046391)
thiamine-containing compound metabolic process: ACP3, SLC19A2, SLC19A3, SLC25A19, THTPA, TKTL1
  The chemical reactions and pathways involving thiamine (vitamin B1), and compounds derived from it. (Gene Ontology, GO_0042723)
adenosine transport: SLC28A2, SLC29A1, SLC29A2, SLC29A3, SLC29A4
nucleobase transport: AQP9, SLC23A2, SLC28A1, SLC29A1, SLC29A2, SLC29A3
  The directed movement of a nucleobase, any nitrogenous base that is a constituent of a nucleoside, nucleotide, or nucleic acid, into, out of or within a cell, or between cells, by means of some agent such as a transporter or pore. (Gene Ontology, GO_0015851)
heme transport: ABCB6, ABCC5, FLVCR1, FLVCR2, NRG1, SLC48A1
  The directed movement of heme, any compound of iron complexed in a porphyrin (tetrapyrrole) ring, into, out of or within a cell, or between cells, by means of some agent such as a transporter or pore. (Gene Ontology, GO_0015886)
bundle of His cell action potential: CACNA2D1, KCNA5, SCN10A, SCN5A, TRPM4
  An action potential that occurs in a bundle of His cell. (Gene Ontology, GO_0086043)
organic heteropentacyclic compound metabolic process: CYP1A2, CYP2A13, CYP2W1, CYP3A4, CYP3A5
  The chemical reactions and pathways involving organic heteropentacyclic compound. (Gene Ontology, GO_1901376)
phosphatidylinositol acyl-chain remodeling: AGPAT5, LCLAT1, LPGAT1, MBOAT7, PLA2G4D, PLA2G4E
  Remodeling the acyl chains of phosphatidylinositol, through sequential deacylation and re-acylation reactions, to generate phosphatidylinositol containing different types of fatty acid acyl chains. (Gene Ontology, GO_0036149)
carnitine transport: PDZK1, SLC22A16, SLC22A4, SLC22A5, SLC25A29
  The directed movement of carnitine into, out of or within a cell, or between cells, by means of some agent such as a transporter or pore. Carnitine is a compound that participates in the transfer of acyl groups across the inner mitochondrial membrane. (Gene Ontology, GO_0015879)
positive regulation of cholesterol biosynthetic process: ABCG1, FGF1, PRKAA1, SH2D2A, SREBF1, SREBF2
  Any process that activates or increases the frequency, rate or extent of the chemical reactions and pathways resulting in the formation of cholesterol. (Gene Ontology, GO_0045542)
nucleobase-containing compound transport: EPG5, SLC29A1, SLC29A2, SLC29A3
  The directed movement of nucleobases, nucleosides, nucleotides and nucleic acids, into, out of or within a cell, or between cells, by means of some agent such as a transporter or pore. (Gene Ontology, GO_0015931)
response to angiotensin: NFKB1, PRKCD, RELA, ROCK1, ROCK2, SLC30A10
glucocorticoid biosynthetic process: CACNA1H, CYP11A1, CYP11B1, CYP11B2, CYP17A1, CYP21A2
  The chemical reactions and pathways resulting in the formation of glucocorticoids, hormonal C21 corticosteroids synthesized from cholesterol. (Gene Ontology, GO_0006704)
5-phosphoribose 1-diphosphate biosynthetic process: PRPS1, PRPS1L1, PRPS2, PRPSAP1, PRPSAP2
  The chemical reactions and pathways resulting in the formation of 5-phosphoribose 1-diphosphate, also known as 5-phosphoribosyl-1-pyrophosphate. (Gene Ontology, GO_0006015)
regulation of sequestering of zinc ion: AP3D1, SLC30A2, SLC30A3, SLC30A4, SLC30A8
  Any process that modulates the rate, frequency, or extent of sequestering of zinc ion. Sequestering of zinc ion is the process of binding or confining zinc ions such that they are separated from other components of a biological system. (Gene Ontology, GO_0061088)
lipid transport across blood-brain barrier: CD36, FABP5, MFSD2A, SLC27A1, SLC27A4
  The directed movement of lipid molecules passing through the blood-brain barrier. (Gene Ontology, GO_1990379)
regulation of phosphatidylinositol biosynthetic process: HTR2A, HTR2B, HTR2C, PDGFA, PDGFB
  Any process that modulates the frequency, rate or extent of the chemical reactions and pathways resulting in the formation of phosphatidylinositol. (Gene Ontology, GO_0010511)
glucose-6-phosphate transport: SLC17A3, SLC37A1, SLC37A2, SLC37A3, SLC37A4
  The directed movement of glucose-6-phosphate into, out of or within a cell, or between cells, by means of some agent such as a transporter or pore. Glucose-6-phosphate is a monophosphorylated derivative of glucose with the phosphate group attached to C-6. (Gene Ontology, GO_0015760)
negative regulation of gene expression via CpG island methylation: DNMT1, HELLS, UHRF1, UHRF2, USP7, ZNF445
  An increase in the epigenetic methylation of cytosine and adenosine residues in a CpG island in DNA. CpG islands are genomic regions that contain a high frequency of the CG dinucleotide and are often associated with the transcription start site of genes. (Gene Ontology, GO_0044027)
B cell chemotaxis: CH25H, CXCL13, CYP7B1, GAS6, HSD3B7, PIK3CD
  The directed movement of a B cell guided by a specific chemical concentration gradient. Movement may be towards a higher concentration (positive chemotaxis) or towards a lower concentration (negative chemotaxis). (Gene Ontology, GO_0035754)
ornithine transport: SLC25A2, SLC25A29, SLC7A1, SLC7A2, SLC7A3, SLC7A6
  The directed movement of ornithine, 2,5-diaminopentanoic acid, into, out of or within a cell, or between cells, by means of some agent such as a transporter or pore. (Gene Ontology, GO_0015822)
regulation of ARF protein signal transduction: ARFGAP3, GIT1, GIT2, MAP4K4, MAPRE2
glycosyl compound biosynthetic process: LCMT2, TYW2, TYW1, TYW1B, TYW3, TYW5
  The chemical reactions and pathways resulting in the formation of glycosyl compound. (Gene Ontology, GO_1901659)
XMP biosynthetic process: ATIC, GART, PAICS, PFAS
neurotransmitter loading into synaptic vesicle: SLC17A6, SLC17A7, SLC17A8, SLC18A1, SLC18A2, SLC32A1
  The active transport of neurotransmitters into a synaptic vesicle. Typically this import is fuelled by an electrochemical gradient across the vacuolar membrane, established by the action vacuolar proton pumps (see 'synaptic vesicle lumen acidification' GO:0097401). (Gene Ontology, GO_0098700)
positive regulation of hemoglobin biosynthetic process: ABCB10, KLF4, LDB1, PRMT1, SLC25A37, SLC6A9
  Any process that activates or increases the frequency, rate or extent of the chemical reactions and pathways resulting in the formation of hemoglobin, an oxygen carrying, conjugated protein containing four heme groups and globin. (Gene Ontology, GO_0046985)
L-arginine import across plasma membrane: SLC22A2, SLC47A1, SLC7A1, SLC7A2, SLC7A3
  The directed movement of L-arginine from outside of a cell, across the plasma membrane and into the cytosol. (Gene Ontology, GO_0097638)

Collection: GO Biological Process Annotations 2023
